# Oviduct (part 3 of 4)

Organism: Homo sapiens
Source: Enrichr library Jensen TISSUES
Set type: genes or proteins expressed in a tissue or cell type
Resource: http://tissues.jensenlab.org/

Genes, continued:
ZMYM3, SERGEF, GPR108, GLT8D1, SLC13A3, TUBGCP6, SGSM1, SIL1, CMTM1, SLC43A3, CATSPERQ, MYOD1, TBC1D22B, SLC1A1, RPS6KA6, PRAMEF18, CATIP, ECHDC1, CAP1, PRDM6, GPR161, ZKSCAN3, TRIP6, TDRD12, EXTL3,
ATRNL1, LRRC59, PAGE2B, PTRH2, TMEM244, PHF7, DRICH1, SLC12A3, PGAM2, ETV4, ARHGEF1, PRKCZ, CYB561A3, LEMD1, C5orf34, COL28A1, DPEP2, LSG1, ZUP1, CLCN4, SLC35F6, NARS1, DDX60, SAMHD1, BTN3A1,
DIP2C-AS1, MRPL47, PLEKHG1, CS, RAB6C, MAGT1, UCP1, HECTD1, ERMAP, MKRN3, COL16A1, KIF16B, WDR53, ICE1, ZFX, FST, SMARCAL1, FTO, GIMAP7, SMPDL3B, FSD2, KDM3B, SETD5, MRPL2, PREX2,
ANKRD34B, NKTR, DNASE2, C3orf80, TTC16, CYB561, CKAP4, ZNF467, TSPAN1, ZFAND6, PPIB, TRIM64C, AFDN, PGAP2, IFRD1, EPAS1, DENND2A, HAUS2, ZC3H10, HIVEP2, LRRC3, DDRGK1, TMX1, DNMT3A, BDKRB1,
ABCA7, NHLRC3, NIPAL4, RP1-241P17, GON4L, CYP24A1, GALK2, THBS3, PPP2R3C, NUP210, VSTM5, VCPIP1, ENPP2, SIN3B, SLC22A1, ANKRD26, TNC, RPS17, LRRC69, SYT11, RETREG2, USP17L18, BAIAP2L2, PPP3CB, TMEM86A,
MIEN1, DDC, VAMP7, DBNDD2, ASTL, FOXD4L3, MTMR1, KANSL1, STAM2, WSB2, UPF3B, CIAO1, SLC45A4, HGSNAT, REP15, KIF1C, ASCL3, NKX3-1, YARS1, RTRAF, CYB5R4, POLR2H, BAZ2B, NT5C3B, DNAH7,
GMIP, TIGD7, UBE2D1, RGS4, SLC24A1, CRYZ, CHORDC1, ANP32E, CLIP2, EPHA3, MZT2B, ZNF3, CRIP3, LSM5, AP1G2, E7EP86, HYCC2, GCNT4, STX19, ARFGAP2, TSHR, ESR1, ZC3H7A, ROR2, STXBP4,
ZNF700, TBC1D3H, INHBA, GALNT5, TSPAN33, ZNF814, LOC729974, WNK1, PNN, ERI3, DOP1B, PSMC6, FLAD1, RPL4, SHC3, MAPK8, NMB, COQ4, PLK2, CFAP54, PLCD4, NSD3, SBF2, MTMR10, PSAT1,
MELK, ARHGAP9, CETN3, SORCS1, BTG2, DZIP3, CERS6, FUS, EBAG9, OR8K1, PPP1R16A, FRMD7, HNRNPK, EPHA1, CHMP2A, CD151, FZD8, SLC6A6, ZNF384, EPB41L2, TLCD2, ANKRD24, MEF2D, GAB4, TP73,
HAUS5, LARS2, SENP8, LRRC66, GIMAP5, TRIM59, NCR3LG1, PRSS53, CDKN2B, CFAP61, PON2, CSGALNACT2, B4GALT1, TBX19, UTP25, RHBDL2, NOL6, GPR183, DGLUCY, MRPL42, SGF29, ABCG4, ACTR3, FOCAD, ACYP1,
DNM1, INO80E, IDE, PTTG1, NUP58, SEC13, TMEM181, SLC67A2, CDHR1, PDCD1, CBX4, SNRNP35, SLC60A2, KIF26B, EHBP1L1, ATP8B1, CDS1, RPIA, OR2D3, YJU2B, SS18, CCT4, LINC02875, TGM6, P4HA3,
PREPL, PPP5C, IL7, EEF1D, TMED3, CFAP58, TMEM190, REXO1L11P, DCAF8L1, TANGO6, CAB39L, SPDYC, PBXIP1, IFI27L2, CHCHD6, NPS, FBXL4, TRIB2, EDIL3, GLCE, H3BQZ7, ILDR2, OLR1, HSPE1, SERINC5,
ZNF660, TUBB4B, ALPI, CHCHD5, TMEM184C, CCDC83, C11orf86, ADGRL3, U2AF1, NT5C1A, SAYSD1, ZNF7, TTLL2, SWI5, CCDC66, FHOD3, CES5A, BCKDHA, MRPS2, UNC5C, NGLY1, BSX, ASIC2, REEP5, ITCH,
GPX1, SURF1, AOX1, RPL3, CUL5, FRMD8, PRAME, GTPBP3, TFR2, C1orf50, HARBI1, BLOC1S1, TRAF7, PNISR, TANGO2, NDUFS6, DMRTC2, HTR2B, ZNF662, SRGAP3, SYNDIG1L, BMP3, RBM22, TCTN2, LYLDT1,
IFI44L, CASZ1, HAAO, UHRF2, ZFAND2B, CCL4, C4BPB, AGTPBP1, CTTN, LINC01556, OR10J3, GALK1, GALNT3, POLR2A, SNX31, SP3, MRPL36, SYNGR4, DDAH1, C21orf58, EPDR1, KHDRBS1, ETV3, CSF3, MAP2K6,
ATG9A, ARL13A, PPM1F, UCKL1, OSBP2, CRELD1, CWH43, KLHL40, CCDC71, UBXN1, ZSCAN20, ABHD5, USP11, FBXO7, CDK5, DIDO1, ZNF75D, MTNAP1, SUZ12, ELOA3P, CPN2, PHF10, FOXQ1, ZNF644, TBCEL,
GAK, ACAP2, STAG1, MKKS, RPL10A, PCMTD2, KCNAB2, IGF2BP2, PHOSPHO2, PMPCB, SUCLG2, SNX4, SMARCE1, SLBP, DARS1, PRKX, H6PD, NLRP13, ATP9A, ABHD1, CELF3, RILPL1, PPIL4, PFKP, SLC25A26,
MOCOS, CCDC63, ENTREP1, LTAP1, IGSF11, CNIH1, ZBTB16, SLC61A1, NRN1L, ATP5MC2, TNFRSF1B, PRKCH, HADHB, ARF1, TACC2, POLB, MEGF10, ZNF25, LRRC15, CTAGE4, LOC101060360, NRF1, EHD4, ZNF415, SLC22A3,
CCDC157, IQUB, NAP1L6P, P3H2, C8G, MAPK9, GOLPH3, ZNF347, ZNF830, DBT, MAP3K3, CRCP, KRT86, TEK, NLRP12, PLCG2, ATXN10, ACADM, MUC1, ZNF687, MFN1, GPR158, ZSWIM7, LRWD1, KIAA0319L,
SLC1A7, LAMC2, CYP4F2, COPS6, ATP6V1F, MOSPD3, STK33, CLUH, FAM222A, UBR2, NASP, RNF128, ICAM5, TRIML2, UBE3C, ATRIP, NWD2, HMGCL, TGFB1I1, FHIP1A, PDLIM1, ANAPC5, ATP10A, RMND5A, CHN2,
SLC25A42, TLE2, MED21, PFKL, DPYSL5, KDM1A, SLC25A12, SH3GLB2, ZNF627, OPN3, HSD3B1, ZSWIM2, IGF2BP2-AS1, WDR48, DVL1, PLD5, ELSPBP1, TGM5, EFCAB10, GLUL, IPO7, SLC39A14, SLC38A10, RNF7, ACVR2B,
DEPDC7, NOX4, MTMR12, SDR42E1, ADCK2, CCDC150, GGTLC3, CCDC68, CLRN3, CHD9, ZRSR2P1, CFH, GTPBP10, AGL, TBL1XR1, SCO1, ACKR2, NNT, NT5C2, ABHD3, ZNF596, PADI3, PAFAH1B1, IGSF1, ZNF514,
TCIRG1, SLC26A2, ZBTB4, PKM, CCDC174, RTBDN, CADM1, HTR5A, SUN2, LINC02898, PROM2, TMEM87B, SPCS3, AIMP1, Q6ZVU4, DPP8, PDE4D, FAAH2, CDK4, TXNDC11, FBXL8, WASHC2A, NPRL2, ULK3, KCNS2,
MFSD12, SART1, B3GALNT2, ZNF540, NFKBIA, TTC3, POTEI, RB1, TSEN15, CAPN11, EIF6, MAP4, DIRAS1, KICS2, KLF9, PLPP2, BCAP31, COL25A1, ASCC2, PDSS2, ZNF800, CTPS2, TMEM160, MRPL52, DZANK1,
SGCA, UBQLN2, PNPLA3, GMDS, FOXF1, C1QA, PEX5L, FGD3, SH3BP5, RPRD1A, KIAA1328, GABPB1, FFAR3, IGFBPL1, FNTA, RPL19, SCAMP5, PEPD, PGS1, GFRA2, KATNB1, ACTN1, EPHB4, ATG7, VWA1,
EIF4A3, DAZAP1, GC, SPANXC, NECTIN3, SP100, LOC100288336, NLRP7, IQCF5, TFEC, TMEM63C, FZD6, ZNF383, GOSR2, IDNK, GAREM1, XIRP2, MICU1, APBA1, ERGIC3, TTC39A, OR2W3, S100A13, GALNT8, PGLS,
CPXM1, YP021, RELA, EHHADH, ZSWIM1, TRAF2, TTC13, ARHGEF2, EIF5, C1QTNF1, KCNMB3, PUM3, ZNF426, CR1, GJB6, POLR1A, NCKAP5L, PLA2G12A, DNAL1, WDR90, GNAZ, NYNRIN, RINL, PAGR1, HELLS,
LAMP1, POC1B, ZNF511, ITM2A, CHM, THYN1, IVD, KIAA1143, ACACA, NME8, H0Y6Q5, CCDC159, POC1A, SULT2B1, TNIP1, ZSWIM5, NANOS3, PNPLA8, NFYB, FAM149A, FNIP2, NHERF1, RAB25, PP2D1, MRPL16,
RCN3, BRCA1, POLG, RFC2, ZC3H18, SYNE3, PARD6G, TMEM123, CRISP3, YIPF2, DCLK3, KCNK15, ATF7IP2, MPI, C16orf54, HTATSF1, ARHGAP24, POLE2, DKK2, YTHDF2, GUCY1A1, MAP3K2, LRRIQ1, RBM39, LRIG2,
LAPTM4A, SGSM2, LRRC7, TNS4, NAT16, MTCL1, STAT6, FAM177A1, GRAMD1C, RSRC2, ZNF440, ACTA1, TPRA1, TMEM18, FRAS1, NME6, ADGRE5, TMTC4, ADCY5, SHPK, SPATA31G1, MBNL3, ADNP2, PDK3, GDPD2,
MYL12A, BICC1, FAT4, PSAP, UROS, ITGB8, GIMAP1, ZBTB45, IQGAP1, EIF3J, MRPS5, RNH1, GLUD2, MBLAC2, ATAD3A, RB1CC1, NUDC, PSD2, ZRANB1, TFAP2B, NAALADL2, KRABD3, TMEM218, PICK1, EMC2,
BOC, BEND3, RAB7A, GDPD3, LKAAEAR1, RASGRF2, C19orf47, SULT1C2, RAVER2, ANKRD34C, PELI3, MFSD2A, ATF7IP, RANGAP1, CFL2, PYM1, TNFSF4, VPS4B, AQP11, PAK1IP1, MARK2, DOCK6, SUMO4, PEX13, TTLL11,
LIPC, RGS16, HELT, AIG1, PTPN7, DRC5, OSGEP, DDX3Y, ACBD6, LY75-CD302, PCGF1, APOBR, EIF4A2, ZSCAN16, C11orf65, REXO4, ASB5, DNAJC8, ARMC9, COQ8B, GSTA5, MTG1, YTHDC2, COPS9, GOLGA6A,
ADAM15, MCC, THBS2, KANK4, FERRY3, RNFT1, UBL3, CTU2, SEH1L, IQCE, HNF4A, SGCG, D3DNK7, GDNF, SPMAP1, RBBP8NL, SFRP5, SEPTIN7, UBOX5, STAP2, IFT140, PLEKHA1, MFAP3, COMT, ACTL6A,
PAAF1, CHRNA4, ARL11, GALE, PROZ, IL17B, ZNF792, ZNF428, KCNK10, SYPL1, RPF2, THEMIS2, RASD1, DUSP1, CHID1, ZIK1, CCDC198, MARVELD2, TRPM6, RRP36, RIMBP2, CARF, JAK1, CEP72, AGO2,
RUFY4, ENOSF1, HAP1, RNF111, IMPACT, CARMIL1, LONP1, VASH1, JUND, ARHGEF16, SLC6A15, POLD2, PTPN11, CANT1, ZNF81, SEMA3D, PLXND1, CLN5, GSTM3, RPS21, LIMK2, SLC5A11, KIF27, GSTM4, OCEL1,
DAPP1, CLDN18, UXS1, ELOF1, PANK2, ARSF, OR6K3, PRSS1, NTF3, CYSRT1, GSDMA, NDUFA2, ETFA, RTP4, PPM1A, ZNF232, HTRA4, ELF1, SKIC3, IFI6, NPC1, CA5B, ZNF470, LIN9, FAM9A,
NLRP2, UNC93A, NT5E, LAMA3, MAT2A, ANKFN1, TP53TG3C, MAP3K7, SLC22A17, NR2C2AP, TSLIG3C, MBD5, TRPA1, NEDD9, BSN, OSBPL5, ARRDC5, PIGX, TRAPPC2, SENP3, SVOPL, L3MBTL3, GPR34, MANBA, RESF1,
PNPT1, MAPK14, GRM5, ARG2, NSUN6, DNAJC10, KRTAP3-3, KRT40, LEO1, USP53, SMCO1, EIF3D, UBB, PCDH11Y, CDC6, ELMOD2, MAST1, KCNB1, GPR19, GALT, BCDIN3D, LIG1, PRPSAP2, KLHL29, MYBPC2,
MSL3, GCM1, MAPK12, DDX54, PSMB7, KHDRBS3, NUDT10, INHA, TRIM8, EEF1B2, SF3B2, TSHZ2, PNOC, MID2, STPG4, CRX, DAGLA, KCNA5, FGD5, RBMXL2, LRP4, SKP1, GALNT12, COPB2, UBE3B,
ALDH18A1, MARCHF7, SLF2, FOXS1, TBCE, MYH13, CNTLN, TRIML1, LMAN1, IKBKE, EVI5L, UNC5CL, TNPO2, STK32C, ERCC5, SLC38A12, USP40, CYP17A1, MAMLD1, CERS2, CNPY2, SMPDL3A, EXOC3L4, SLITRK2, FAM89B,
C6, VPREB1, RBSN, TDO2, RIBC2, UBE2C, ADAM23, KLHDC7B, TMEM229B, SMYD3, RRM2B, TMEM260, DMBX1, MRM3, ZNF770, BUB1, MAP7D2, CENPI, KCTD13, SFXN4, TSPYL1, ARMC5, KLRG2, PRMT7, ZNF749,
ZNF790, CHP2, DENND1B, CYLC1, UACA, EIF4G3, CST7, SPOCK1, CHIA, PSMA8, H4C13, SCAF11, WDR1, ADGRE1, GARIN6, CSMD2, TRIM42, ADGRL1, DIPK2A, BNIPL, SEC14L1, CAMK2A, TSPAN32, DRAM2, CDHR5,
ZNF184, USP8, CDH19, ZNF510, NPY2R, YI029, ARF6, CCNI, TBX10, PLAGL2, CD2BP2, TRPM5, LRIG1, SGSH, RAPGEF5, RAB9A, ANO1, EDN1, BTK, FIGN, VIP, FBXO31, NDFIP1, JPH2, ATAD2,
HAUS8, ZNF512, HIGD2B, GET1, PDE7A, SRSF9, WASHC4, BNIP1, Q1AN28, CTSH, QRSL1, HACL1, PIGN, JAM3, F8A2, RNF25, AZI2, GATA6, CFAP410, RRP15, ASH2L, PRPF40A, CFI, ANKRD39, LINS1,
ZNF346, PANK4, KIFC1, SHMT1, NBR1, GABRA2, DSN1, ABCB7, MTBP, H4C7, ZFP69B, PTP4A2, DNAI2, LDAH, DLL4, CALML3, ZNF33A, FECH, KHK, DIRAS3, STRIP1, SEC23B, FLT3, CELSR3, PDE4DIP,
TCEAL5, TRIO, NAPA, DNAJB6, DDX42, STIM2, PFDN5, HDHD5, ADAM12, PIN1, RPL8, CYBRD1, NMNAT1, TBCB, POLR3GL, ANXA1, CC2D1B, TUBB2A, PPTC7, SHH, EPHA7, C11orf96, IQCK, IKZF5, FXYD3,
RHOBTB1, EDAR, G6PD, EYA4, C12orf76, RDM1, MIA2, ZNF451, GRAMD1B, TEKT2, OPHN1, RCAN1, SLCO4A1, BIRC3, AP1AR, FNIP1, POLR2F, COL18A1, THOC2, WBP1L, RPL7, VPS37D, IL24, TOP2A, SYTL2,
THSD7B, STOML3, NFKB2, SPCS2, A8MZ04, CRELD2, TRIM17, FAM107B, ZNF114, HNF1B, HIBCH, PAXX, ACBD4, NIBAN1, AKAP8, SPRY4, SH2D4A, TRAPPC3, MYOZ2, MAST3, ADAMTS7, PURG, HEY2, NMNAT3, SYCE3,
KIF25, SRRD, JAG2, ZNF570, RPLP0, UBE2K, TAFA2, ENTPD1, NT5DC2, ESM1, ITIH5, ACR, ADAM22, MAP4K3, SMC3, ACBD3, RNF6, RTP5, LOC101059935, ING2, CACNB1, TRIM3, SEC22C, TPRN, COL13A1,
PXN, MLF2, CDS2, PLEKHA5, NHSL1, RPAIN, BLZF1, NT5C, GNRH1, ANXA10, CAMKK1, CLTC, EIF1AX, AP1M1, SIRAL1, STX10, CCDC148, ARFGEF3, FAM107A, RPL39L, WDR41, TNFAIP6, RPL28, HPSE2, DRC12,
CTSA, NEDD4, NR4A3, CEP70, SLIT2, HIRIP3, MPL, ENG, TEAD3, NAT10, GNG5B, YWHAB, ACSL3, MATCAP2, SLC9A6, HAT1, MCCC1, BCAR3, MPDZ, SRSF4, ZNF613, TMEM39A, FNDC5, TMEM201, CDC14B,
SUGP1, B1AKH7, TBC1D19, CDAN1, RMDN1, SDHAF2, ZNF382, IRAK4, CFAP141, PPIP5K1, MTHFD1L, PEX16, TRPC1, SLC25A27, IFNA16, PEDS1, BTN2A2, SFTA3, EMX2, ENKD1, SMCO4, OSM, PRAMEF3, FBXW10, TPCN2,
AKAP12, TPP1, GPATCH11, CC2D1A, MLLT6, PGM3, RSPH3, PTPRE, FMO2, EPS15, NSUN5, EIF4H, VBP1, FMR1NB, WNT7B, CDKN2AIP, ATG12, UBXN10, TMBIM6, PREP, OR10R2, FAM120A, HIF3A, CALHM4, TREML2,
CBLL1, RGS14, NDUFB3, ZNF614, EEF1AKMT3, PLA2G4C, TSSC4, PGK2, SPATA2, MRPL10, ZBTB24, LOC100128264, TOMM5, ZNF407, ERLIN2, HSPA9, TBC1D24, MEPCE, TMPRSS12, NFIB, NRDE2, CDC42SE2, TOPORS, TNFAIP8, WNT6,
CCNB2, RNF144A, EXOSC10, SLC4A2, SCNM1, PCLO, UBC, DNAH9, VKORC1, PEX26, COPS7B, NF2, ADCY9, GAPDH, BEND4, ZSCAN5B, AXIN1, PTGS1, PIP4P1, ZFC3H1, NUDT9, SAMD5, SNW1, HSPB2, NAA10,
UCK1, ZDHHC15, NGB, BAIAP3, NPM1, HSP90AB1, IL13RA1, TCTA, C1GALT1, DNAJC27, CALHM2, ENTREP3, MIDEAS, UQCC1, UBR1, MRPS16, KIDINS220, VDAC1, MFNG, SYT14, SYNE1, REC114, TOM1L1, RBM47, CFAP45,
KPNA2, CEMIP2, MARCKSL1, PARP6, PSMD4, SLC1A6, H1-4, BEND5, CFAP119, NRIP3, RTN4RL2, PRSS55, SPATA31D1, IPCEF1, RNASEK, TMEM26, STAG2, SEMA3C, HERC2, NOP53, SPNS3, KCTD4, CIMIP5, DHODH, UMODL1-AS1,
TWSG1, ZNF140, KNTC1, ZNF527, HCN3, HPCAL1, GRXCR1, GLO1, TRERF1, COX4I1, KIF2B, C18orf63, SNX11, BAHD1, LRRC47, LRRC72, PGGT1B, LINC01565, TBC1D5, YARS2, ERBIN, TGFBR3, MAP3K13, SPTB, PBDC1,
TMIE, VPS37A, KTI12, SNAP91, MFF, SLC66A1LP, NFKB1, OMA1, CDC42EP1, DLG3, SLC11A2, PDK4, PPP1CB, BMPR1B, INPP5B, EXOC5, OXNAD1, KGD4, TMEM225, ZNF804B, F13B, LAMP3, SLC5A12, SNAP47, ZNF106,
LSM3, TULP4, UGDH, HGS, NUMA1, TACSTD2, ACAT2, HASPIN, MALT1, CASP1, SLC5A1, RPS6KC1, STAM, SCAMP2, MAGI3, ZFAND3, RNF26, ZBED3, PDRG1, TMEM132B, CD164, ADAMTS5, FAM21D, EMC7, UNC13B,
LINC01620, MYO1C, MCUB, CLEC18A, SAFB, CLTB, DCUN1D1, ANKMY1, NEFH, FGR, BAG5, AQP5, NINL, EED, PIK3IP1, C5AR1, SIX2, SIK3, PEG3, ACSS1, ACSS2, CFAP73, ANKRD34A, HSDL2, SMARCB1,
MCL1, C11orf68, RECQL, MAGEE2, HACD3, HIC2, ATP1A4, ZBTB7B, ACO1, TNFSF13B, SREK1, CCDC138, CDNF, AGAP5, ARFIP1, IFNA13, CFAP36, FRK, MGME1, GPR149, ACTG2, NAALADL1, GINS2, METTL1, GCSAM,
PTPN13, NAAA, PSMB5, FAM229B, PHB2, OVCH1, GFPT2, CX3CR1, NRGN, ADAR, EDEM3, RGS7BP, CYP27A1, ICOSLG, HSD17B3, C11orf24, HSD17B7, PAGE4, PENK, INPP4A, BOD1L1, AP1S2, RAD18, SIM2, GAS2L2,
NDUFS4, RERGL, METTL26, POLR1D, PDHX, ZXDB, TSC22D2, SAMD9L, ZNF683, BACE1, CCNL1, TP53BP2, IZUMO4, CCR9, KLKB1, CCSER2, SLC1A5, MBTPS2, SFPQ, CBX1, DLK2, EFHD2, KIAA0319, OTULIN, DNAH10,
LARP1B, GBP2, NKAIN1, ZNF251, ZSCAN23, RFX7, RNF181, CRH, R3HDM2, ENO1, TTLL12, URGCP, LRRC4, CWF19L2, MYOCD, HERPUD1, RPS4X, BBX, CCNE1, ACSF3, GTPBP4, EXOSC8, IFT46, KCNIP4, ABCE1,
WASH4P, NAP1L4, EDRF1, PSMD13, MAP3K4, PPM1L, KDM6B, CRADD, ZNF274, ARSH, IFIT1, IL1R1, ZBED2, TIMM17A, LSR, SERPING1, CIAO2B, DOK4, GID4, NME1, EGFR, RALBP1, ARL3, NDUFB7, CD83,
HMGN2, FAM110D, MANF, TAFAZZIN, CIMIP2C, ELOVL1, KIAA0232, LHPP, CLDN12, PPP1R12B, HSD17B10, RCOR2, ITSN2, LMNTD1, DDX39A, TMEM223, ALAS1, ZNF446, PELI2, CFAP161, ZC3H8, NDUFA5, STYK1, C1orf52, CD14,
KNSTRN, MAP4K2, ALYREF, ELMOD3, TMEM38A, KANK1, CIAO3, TUBGCP4, LIPH, NFE2L1, FMR1, H1-10, STARD7, SLCO6A1, NFATC1, RAB11FIP3, NPR1, HSF1, SPOP, LOC101060440, CDK5RAP3, ZNF544, SNX33, TFB2M, SGPL1,
AKT2, C1R, RTL6, SNAP29, CHST15, CCDC59, AP1G1, ZSCAN29, IL25, RNF167, APOBEC4, CDT1, EIF4EBP1, NUSAP1, MAGEB4, IDH3A, A4D251, KIAA1549, PCDHB6, MN1, ZFY, CMTM4, KMT5C, FBLN7, PTRHD1,
GIPR, KAZN, PRR29, GLIPR1, IDH3G, PARD6B, CDK18, BSG, IDI1, DNAH11, GCAT, PRR32, PPM1K, MAPK4, NFAM1, CCDC43, SLC22A23, VMO1, COX5B, OTUD6A, HIKESHI, KHDRBS2, SETD6, KCTD6, LTA4H,
PCBP3, AKR1A1, OR11H1, SAMD10, ACVR1, CDH2, H2BC7, CIB4, TENT4A, ATPAF1, C1RL, RBM20, CYP4Z1, RTN4R, MVD, NEDD1, BRCA2, LMTK2, PLAAT3, RPS6KB1, TAGLN, MPEG1, SLITRK5, SPATA17, ABCC9,
RPS23, IL17RA, BDNF, ZC3H7B, RPA2, BBS10, TMED8, SERPINE1, SPAG1, TENM2, ID2, TMF1, FBRS, ZBTB11, FAM27C, PODN, OSBPL2, ERG28, CXXC5, CDKL5, ZDHHC1, PDILT, IRF3, MT-CO1, LGALS9C,
CCDC181, TRAF5, ABCG8, CHST9, GABRG3, LOC100288332, PHYHIP, RNF146, GDI2, PERM1, KCMF1, EPG5, FAR1, NPLOC4, CD2AP, CLDN4, TCP1, OVGP1, TMEM51, KRAS, PPIG, ARSK, MOB3B, TRMT6, ZNF366,
RNF121, ST3GAL3, SNRNP48, CEACAM19, CDC42, PI4K2B, SLC38A2, SAAL1, TRMT10A, ZNF287, PLSCR4, ASB2, BSDC1, HOXC8, TARS2, H2AC21, SLC34A1, SLC12A1, MYL2, SRSF11, ISG15, CFAP107, LLGL2, IL27, TMTC3,
SUPT5H, CTDNEP1, ASB9, G3BP1, LRRC26, SRRM2, SCUBE1, C6orf132, BCAS1, DUSP23, CAPS, RNF133, HTRA2, CES4A, TAB3, PARP1, PSTK, EP300, MEIS2, ANKRD6, TMEM107, ARHGAP4, IGDCC3, LITAF, PARK7,
MARF1, JOSD1, RNASEH2B, PCDHAC2, ADISSP, MRPL51, WDR54, XPOT, CLIC4, PPFIA1, C1QTNF7, C5orf63, FKBP9, TXNRD1, IL20RB, IFNA7, EXOSC4, PCED1A, WFDC2, LDLRAD2, SYT12, C1QC, MAP3K9, OR51Q1, CDCA7,
NIP7, ROPN1L, SYF2, MACIR, SEZ6, DTHD1, MICALL1, TYW1, MRPS6, OXR1, ABCB10, ZHX2, PPWD1, TRIAP1, IL37, PUS1, FAF1, PER3, TROAP, IP6K2, HRNR, HECTD3, CFAP97, ATIC, ECH1,
TEX47, KSR1, ESYT2, ATXN3, USP33, MCU, TCP11L2, SVIP, ORC2, MED12L, ATP2B2, MGMT, DUSP22, CPM, DNAJC18, STAT4, DCAF16, CMSS1, TERF2IP, DUS4L, DDX18, TC2N, GPC3, GARIN2, SLC6A7,
PDLIM3, TATDN1, MID1IP1, ARHGEF6, ACTR1A, TKT, TEKTIP1, MPV17L, MRPS24, DCPS, POSTN, ZBTB21, PMPCA, TMA16, ZNF587, DNAH3, MRPS7, STAT3, KDM6A, RPE, QSER1, DUSP10, TIAM2, BAX, SPC24,
UTP14A, ACP1, LDB1, FERMT2, CYB5A, GPATCH3, PSMB6, FSTL5, AMPD1, VEZF1, NCOA1, BHLHA15, MS4A6A, UBE2S, ZNF460, RIPK3, SPRED1, ECPAS, CAST, EFL1, ZBTB5, SPG11, HNRNPDL, MT-CYB, FASLG,
TCEAL1, C18orf32, TNFRSF13B, MAN1B1, GSC2, C12orf57, HMX2, ANAPC2, USP20, NIPSNAP3A, PREX1, MRPL50, ITGB1, LOC100288966, ST8SIA1, PKP4, WWC3, ALOX15, SGTB, TMEM67, GCLM, LYPD2, COPS7A, CORO7-PAM16, ANKRD11,
ALG10B, AKAP6, F3, SLC38A5, BTBD8, OPTN, NDUFAF2, CIB2, CDK15, ZNF563, ARMCX2, STING1, CEMP1, MICU2, NAA11, ARHGEF35, DCAF13, FHIP2A, POGLUT1, SLC33A1, SUPV3L1, WDR11, DRG1, RGS10, UROD,
POTEE, STK16, PKD2, NR2C2, PLAT, RBM15B, CBLB, SMIM23, TYW2, GNAI2, SNRPG, NGRN, SPATA7, GLG1, HRK, CLEC2D, AUH, PMS2, TMEM86B, ILKAP, CRLF1, DYNC2H1, ARRDC1-AS1, SLC35D2, IQGAP2,
NUDT8, TMEM69, P2RY12, TTC21B, PGM2L1, OBSCN, FITM1, COX8A, MOGAT2, TSPO, UBE2T, SPECC1, ZNF669, RPL35, C10orf67, GFRAL, YIF1B, SMYD4, PEX11A, WDPCP, NAGPA, FAR2, CDHR4, WDR26, PTGER4,
PLXNA1, GIGYF1, ZNF449, EMD, ANKRD18A, CARD9, AK9, OSTM1, DGCR8, MACO1, ZMYM4, TPST1, C8orf48, KLC3, HDHD3, SOFU1, C5orf58, LRRC34, CENPP, RPGRIP1L, BICDL2, CMTR1, LMAN1L, FAM20A, DUS2,
CLDN15, FBXO27, PTPRCAP, PDC, SFTPA1, MSL2, NME5, MAVS, ARHGEF3, SNU13, ZNF444, BIK, PCYT2, RIT1, PDE11A, KIF3B, ATF5, YPEL1, ZNF75A, PPP2R5E, CGN, SOS2, FLJ22184, MBIP, TCTN3,
BUD31, SHANK3, ANKRD37, EPSTI1, HAPSTR1, IRX5, TCF4, CALML6, GPR3, THRSP, SPRYD3, PTCD2, CDCA2, PAF1, CCDC112, PXT1, THUMPD2, NPY1R, TJP3, SOCS5, ST7-OT4, XBP1, SIKE1, KCNN2, APPL2,
EPHA8, TMUB2, TFRC, GTF2A1, IL1RAP, IL12A, SNRPD3, ARPC3, VTI1B, GPALPP1, ZNF561, LACC1, BDH2, YU007, PCNP, STYX, THOP1, CC2D2A, ZNF391, MSRB1, AJAP1, DHX32, LOC100652824, ADSL, NPR3,
ATRX, SNRPA, SLC41A3, RC3H1, CLCN7, CHST12, ZBBX, SLC37A3, FMC1, GAB3, UBXN2B, IGSF9B, SYNJ2, PCDH8, GRHL1, TRIM67, ANKRD30B, TCEAL9, B3GAT1, VAMP4, AFF2, MESD, SRRM4, CA12, ERLIN1,
TRAK2, PITX3, HDHD2, EVI2A, MORN2, DSC2, MATN2, ZNF709, GNB3, BMPR2, ARHGAP33, GCDH, OTP, RABGGTB, PPP1R7, CD209, CCNA2, MECP2, ZNF658, LRP1, PLCD1, MRPL27, SMO, SERINC2, PREB,
ARMC3, GATAD1, CENPB, HNF4G, SLC25A13, SLC25A11, NEXN, VWC2, LETM1, CIAPIN1, ADAMTSL5, KCNJ5, FOXP2, ORC1, NQO2, PTCH2, STT3B, FCSK, PLA2G2D, ADAM10, CTAGE1, TXNRD2, ABL1, FKBP5, ABCD2,
CHMP2B, RIN1, DDO, GTF2F1, CSTF2, PHLDB1, ARHGEF39, MRPL34, DAND5, FRYL, PPFIA4, PDGFA, SLC35B2, TTC31, BTD, TRIM21, TEX35, OTUD5, PSMA6, SCARA5, ABCC1, FCHO2, HERC3, DRC4, MPHOSPH10,
ABCB1, ATF2, KCNS3, CEP63, PTPN2, AIRE, VRK3, KDF1, TLCD1, BET1L, AMFR, MAGEA11, LINC02914, GSTZ1, LEF1, DPH3, APBA3, SAXO5, ZKSCAN1, KCNJ11, CDKN2D, THSD4, DZIP1, PPP1R17, GLA,
ATP11AUN, LOC100132247, PRR33, SPMIP9, MBD3, TMEM177, FASTKD5, DUT, RNF13, SOCS1, DMD, COA6, NAA16, VAV1, NTRK1, TRIM11, LSM12, NDUFV3, GPATCH8, CLEC4E, FPGS, TAF6L, SMC5, NPHP4, NCAPG2,
FBXL17, ZBTB20, PCIF1, WIPF3, MRPS23, YOD1, PNPLA1, BUD13, MKX, RANBP9, ARHGAP1, YG018, ZDHHC18, NQO1, STK39, DBNL, PIGC, FAM120C, IBTK, METTL24, EPS8L1, SLX4IP, CYP2D6, SOAT1, NOTCH2NLA,
ZNF704, SCAI, MAP9, ECSIT, LRRN4, C7, ZNF710, AFAP1L2, ZNF526, TWF1, TRABD, STAP1, SMCO3, ZNF490, ZBTB6, LRRC4C, IGF2BP3, ZNF345, OTUD7A, PAK4, TP53BP1, CCDC146, CFAP300, FGF10, CCDC163,
SCRN2, NLRP6, PRKCA, KLF14, CISD3, IGFBP3, MARCKS, H2AZ1, PPP4R2, EPHA10, GPR137B, RASAL1, BANF2, TARDBP, MAGEB5, GUCY2C, BNC2, AGT, IER5, SLC17A6, LRFN2, TMEM38B, TSPAN6, RBM25, IMPDH1,
C3orf38, BRWD3, CLASP1, SWSAP1, SPINK8, PARP12, PPP1R3F, ALG5, PBRM1, ECHDC3, PDCL3, UFSP1, KCND1, PRSS54, HPS5, TXNDC5, METRNL, SH3BP5L, PYCARD, RPH3AL, CYP1B1, CFAP52, TOB2, PROS1, MRPL23,
MIOS, OBP2A, SELENBP1, SCNN1D, FADS2, MRPS34, P3H1, SET, MAGEB16, KBTBD8, ME2, FAM162B, RALGPS2, SACK1G, ANKRD52, CES1, DGAT1, SNRPA1, CEACAM18, LINC02693, BID, CRY2, ZHX3, H3-5, AL354898,
COL20A1, SIRPA, PTDSS2, DEPDC1B, RETREG3, NIBAN3, DCDC2B, ZP1, CMPK1, SLC15A4, SLC30A1, EVI5, PTGDS, SLC25A1, GINS3, XRCC1, TBC1D2B, ZNF529, ZFP36L2, RPS25, NCLN, RBMX2, TSPAN31, DCLRE1A, GRINA,
CDCA5, FHIP1B, SUOX, PKN1, USP31, HS3ST1, CAV2, FAM117B, ZNF835, PLA2G10, CPNE3, FBXW9, ZNF579, FAM53C, PDXK, GPX8, PARVG, MBD3L1, EEIG2, NEO1, MROH9, LGI3, CHST11, TMEM41B, PAPSS1,
PON1, RAD21, YIPF4, H1-3, LRRC4B, CALU, NRARP, NSL1, SH3TC1, PSG8, RFFL, CCDC85A, SYN1, UBE2I, SAMD3, VWA2, ZNF143, ADCY1, C1QTNF9B, YIPF6, BRICD5, SKIDA1, PAOX, BECN1, RBM44,
MANSC1, TSLIG2, ZNF23, TOR4A, KIF23, HK1, ZSCAN22, WBP1, TMEM237, DYNLT2, GOLGA6D, CNOT8, FCHSD1, CDKN3, PRKCD, RBBP4, STK38L, RAPGEF3, CCDC40, DMRTA2, HUNK, CLPTM1L, KIF5B, LRP12, UNC13A,
SLC9A2, IL20RA, AOC3, STIP1, KDM5A, TRNT1, ZNF266, WDFY3, PAIP2B, CREBZF, IL21R, GPSM2, CCDC178, GIPC1, COL8A1, DIRAS2, CRLF3, MACF1, FAIM2, SRR, VPS53, ZNF778, NCBP2L, ZNF226, VIL1,
NHS, TK2, DGCR6L, SLC43A2, STAC, LPAR6, KCTD14, OCLN, TCF7, PRR7, BAIAP2L1, FXYD5, TTC38, IL16, CNDP2, RAB26, ZNF233, PTH1R, I3L2F9, RNF150, CKMT1B, CRTC3, MCFD2, CWF19L1, USP17L20,
ADGB, EFCC1, MYL5, POLR3E, TOR1AIP1, RAF1, PITPNA, PYGL, ATP13A1, GTF3C1, KCNE4, CILK1, RAB5C, CDC25A, UBASH3A, DHRS3, FBXO8, SPDYE1, KIF13B, AP5Z1, MTFR1L, NIT1, KCNA6, BCL2, SCG2,
ELMOD1, TRIM41, ACSL4, GABRB2, ANAPC11, RELL1, MED27, PHF20L1, CHI3L2, SLAMF6, GABRP, INCA1, GSDMD, PLET1, GUF1, LGALS9B, ARHGAP23, DNAAF6, PHF5A, RACK1, TUBB3, GLIS3, SPMIP10, RWDD2A, MAPK1,
MAP7D3, SYK, FGL1, PSPH, GLI1, SLC8B1, PIGL, EPHA2, IL22RA2, NDUFA12, SHFL, IMPDH2, PPP4R1L, TRARG1, ING5, VSTM2A, RASGRF1, DHX40, DSCC1, CHML, DENR, LIN28A, LAPTM5, EID2B, OR2AE1,
TM4SF1, EVX2, MYBL2, TRIM66, POLR2I, MAPRE1, LIPT2, STRN, CDX4, COQ8A, RNF175, TTC32, KIF26A, H2BC12, MPZL2, LAMB4, UTP18, GGNBP2, KCNE5, PRSS42P, ALPK1, DHTKD1, NPHS2, PRKAR2A, PTK7,
HOXA6, PSMA3, SERPINB1, DISC1, USP6, IVNS1ABP, LDLRAD4, APOL6, SRRM1, STK17B, TTLL7, ZKSCAN5, CFAP157, C2CD5, CHCHD3, RPS6KL1, ZC3H12D, ZNF169, TRPT1, ZNF418, S100A4, MTCH1, CARNMT1, FSCB, C10orf95,
SF3B4, ACVR1C, AMPD3, ERG, NSUN7, TNFRSF10C, SLTM, GGTLC1, RAB18, FOXK2, NUP62CL, SOS1, TFAM, LHX1, RNF41, PKN2, RPS20, ANGPT4, ZNF551, AMD1, MIMS2, ELF2, PROKR1, RGPD8, FTH1,
APTX, PYGO2, BCL2L1, AP5S1, CXCL11, LARP4, COL21A1, TBC1D3C, TIGAR, HACD1, MOK, FNDC4, GBP7, RBM6, ARL2BP, PRXL2B, GYS1, SRRT, PITPNM2, COMMD1, MED12, LAMP5, EIF4A1, VDAC2, PSG6,
LRRC25, TMEM170B, AGR3, OSTF1, CD33, ITGA1, BTBD9, NREP, ACTL7A, CHRM1, RHOA, SARDH, COG3, PGAP3, HMOX1, ALDH1A3, MAPK1IP1L, USB1, RMND5B, ADK, RLIM, FBXW10B, LGALS7, RAMAC, OSTN,
YWHAE, EXOC4, PCDHB15, SLURP1, TADA1, PNRC1, TTC21A, C4orf36, ZNF16, BCORL1, LGALS3BP, DSCAML1, PEBP1, VPS28, DOCK8, PRKAG2, WASL, PKIA, DEMA1, ATP5PD, NBPF3, OR2K2, STX8, C10orf71, LOC81691,
RAB3B, RBMS2, VASH2, TAX1BP3, CHP1, TRIM71, LRFN3, LMLN, ABCC2, USP4, UCHL3, GRAP2, FAM204A, RAB22A, DNM1L, PRPF31, FAM3B, DTD2, KIF3A, SNAI3, KISS1, MTDH, ISM1, ETAA1, NDUFAF4,
AFP, PPP1R3E, ARHGAP36, GTF3A, LGALS8, OR10X1, IHH, RPL12, GOLGA3, KRT83, PARD3B, NAB2, GLDC, SHISA7, EZHIP, DHX38, ZNF473, HSBP1L1, SLC6A1, SORD, AEBP1, TMED10, NR1H4, COPRS, FRY,
CDC26, CCDC28B, KLHDC9, QSOX1, MTRR, DCTN2, MCEE, TMEM259, MYDGF, NCOA5, RHOU, RSU1, GARIN5A, MED16, ATP6V1B1, RNF32, DMRT3, PLP2, TNFRSF10B, FKBP3, FARSA, B7WPI5, MAGEE1, CATSPERZ, CHURC1-FNTB,
IFT74, DRD1, PCDH1, KCNIP3, TPM4, FUCA2, RNF32-DT, TRIB3, JCAD, PFDN1, ERICH3, NSUN4, MLX, ITPA, PTK2, FLOT2, ATXN1, DUSP18, TNFAIP3, CCDC82, ZPR1, EVC2, HNRNPA0, ZNF12, LIG4,
ELAC2, POLR1G, ZNF354A, ZNF488, FGD6, BTRC, MORN5, RSAD2, STBD1, ALDH3A1, MSL1, CEP350, GUCY1B1, STX18, LINC01553, NOBOX, PYCR1, HPN, CTTNBP2, MLF1, ZFHX4, PPME1, ZNF764, DMAC1, ALB,
LYAR, IQSEC2, USP16, STRN3, FAM167A-AS1, RALGAPB, KRT8, XYLT1, LCMT1, BLM, KNG1, KAT6A, SLFN12L, QTMAN, IFITM3, SPACA9, RNASEK-C17orf49, DNAJC13, ZYX, PTK6, NFATC4, PGF, USP47, UBE2E2, IPO5,
AMER2, MIS12, ZC3H15, ATP6V0D2, ZDHHC12, CUL7, ZFPM2, NDRG3, PIWIL3, POFUT4, KRT14, USP54, EFHD1, MADD, PPP1R42, TM2D2, DENND4B, ZNF793, CYSLTR2, MINAR1, CIITA, EPHB2, GRAP, DLX3, PRICKLE3,
PGLYRP2, CADM4, PRR23A, SFMBT1, ZSCAN2, WDR93, PHYH, SLC32A1, GAL, MANEA, PKDCC, TRIM68, PGLYRP4, MNS1, GARIN1B, NUDT16L1, JHY, CATSPERG, PCDH18, ILDR1, LRRCC1, LRMDA, BRPF1, CCDC57, TES
